microRNA set: L-serine transmembrane transporter activity (GO:0015194)
Species: Homo sapiens
Database: miEAA, GO Annotations indirect mature

microRNAs (203):
hsa-miR-6749-3p, hsa-miR-4484, hsa-miR-548c-3p, hsa-miR-181c-5p, hsa-miR-6768-3p, hsa-miR-150-3p, hsa-miR-4645-3p, hsa-miR-491-5p, hsa-miR-6744-3p, hsa-miR-587, hsa-miR-942-3p, hsa-miR-1245b-3p, hsa-miR-6814-5p, hsa-miR-4474-3p, hsa-miR-622, hsa-miR-183-3p, hsa-miR-4704-5p, hsa-miR-4800-5p, hsa-miR-380-5p, hsa-miR-3613-3p, hsa-miR-3912-5p, hsa-miR-4757-5p, hsa-miR-320c, hsa-miR-7114-5p, hsa-miR-124-3p,
hsa-miR-4789-5p, hsa-miR-199a-5p, hsa-miR-6844, hsa-miR-3681-3p, hsa-miR-5193, hsa-miR-193b-5p, hsa-miR-3661, hsa-miR-8081, hsa-miR-4740-5p, hsa-miR-4429, hsa-miR-212-3p, hsa-miR-6857-5p, hsa-miR-492, hsa-miR-29b-2-5p, hsa-miR-3161, hsa-miR-205-5p, hsa-miR-22-3p, hsa-miR-653-5p, hsa-miR-548an, hsa-miR-6791-3p, hsa-miR-484, hsa-miR-4786-5p, hsa-miR-4801, hsa-miR-340-5p, hsa-miR-513a-5p,
hsa-miR-4524b-3p, hsa-miR-4515, hsa-miR-9-5p, hsa-miR-6890-5p, hsa-miR-199b-5p, hsa-miR-30b-5p, hsa-miR-4643, hsa-miR-27a-3p, hsa-miR-320b, hsa-miR-194-3p, hsa-miR-4711-5p, hsa-miR-5683, hsa-miR-5590-3p, hsa-miR-4776-5p, hsa-miR-142-5p, hsa-miR-130a-5p, hsa-miR-3171, hsa-let-7e-5p, hsa-miR-340-3p, hsa-miR-23b-3p, hsa-miR-26a-5p, hsa-miR-23a-3p, hsa-miR-2116-3p, hsa-miR-545-5p, hsa-miR-216a-3p,
hsa-miR-1825, hsa-miR-3670, hsa-miR-6792-3p, hsa-miR-145-5p, hsa-miR-4691-5p, hsa-miR-1296-3p, hsa-miR-30e-5p, hsa-miR-320a-3p, hsa-miR-30a-5p, hsa-miR-6771-3p, hsa-miR-1288-3p, hsa-miR-6776-3p, hsa-miR-4999-3p, hsa-miR-148b-3p, hsa-miR-6819-3p, hsa-miR-6877-3p, hsa-miR-329-3p, hsa-miR-3926, hsa-miR-4295, hsa-miR-548at-5p, hsa-miR-335-5p, hsa-miR-6881-3p, hsa-miR-4671-3p, hsa-miR-16-5p, hsa-miR-497-3p,
hsa-miR-8485, hsa-miR-28-3p, hsa-miR-4802-3p, hsa-miR-664b-3p, hsa-miR-4274, hsa-miR-19b-3p, hsa-miR-4495, hsa-miR-2355-3p, hsa-miR-7974, hsa-miR-1269b, hsa-miR-192-5p, hsa-miR-3619-3p, hsa-miR-376b-3p, hsa-miR-345-5p, hsa-miR-4282, hsa-miR-603, hsa-miR-4646-3p, hsa-miR-3976, hsa-miR-130b-3p, hsa-miR-215-5p, hsa-let-7b-5p, hsa-miR-23c, hsa-miR-586, hsa-miR-140-3p, hsa-miR-631,
hsa-miR-660-3p, hsa-miR-301b-3p, hsa-miR-3922-3p, hsa-miR-362-3p, hsa-miR-4731-3p, hsa-miR-320d, hsa-miR-6829-3p, hsa-miR-455-3p, hsa-miR-563, hsa-miR-501-5p, hsa-miR-3941, hsa-miR-3666, hsa-miR-6796-3p, hsa-miR-1-3p, hsa-miR-6857-3p, hsa-miR-204-5p, hsa-miR-4452, hsa-miR-10a-3p, hsa-miR-31-5p, hsa-miR-4684-5p, hsa-miR-4778-3p, hsa-miR-301a-3p, hsa-miR-26b-5p, hsa-miR-128-3p, hsa-miR-181a-5p,
hsa-miR-421, hsa-miR-211-5p, hsa-miR-448, hsa-miR-3170, hsa-miR-454-3p, hsa-miR-4517, hsa-miR-6878-3p, hsa-miR-9-3p, hsa-miR-4733-3p, hsa-miR-4528, hsa-miR-132-3p, hsa-miR-4699-3p, hsa-miR-376a-3p, hsa-miR-6855-5p, hsa-miR-4717-3p, hsa-miR-599, hsa-miR-27b-3p, hsa-miR-4682, hsa-miR-7109-3p, hsa-miR-155-5p, hsa-miR-18a-3p, hsa-miR-19a-3p, hsa-miR-218-5p, hsa-miR-30c-5p, hsa-miR-3138,
hsa-miR-6875-3p, hsa-miR-1281, hsa-miR-579-3p, hsa-miR-4760-3p, hsa-miR-4753-5p, hsa-miR-181b-5p, hsa-miR-193b-3p, hsa-miR-4450, hsa-miR-1269a, hsa-miR-152-3p, hsa-miR-150-5p, hsa-miR-4642, hsa-miR-6827-3p, hsa-miR-3145-3p, hsa-miR-130a-3p, hsa-miR-877-3p, hsa-miR-383-3p, hsa-miR-30d-5p, hsa-miR-615-3p, hsa-miR-21-5p, hsa-miR-4724-3p, hsa-miR-92b-3p, hsa-miR-101-3p, hsa-miR-1284, hsa-miR-3176,
hsa-miR-148a-3p, hsa-miR-6736-3p, hsa-miR-181d-5p
